Organism: Homo sapiens
Source: Probes & Drugs

Targets (4):
- AKT1 (AKT serine/threonine kinase 1): biochemical pActivity 8.7
- AKT3 (AKT serine/threonine kinase 3): biochemical pActivity 8.05
- AKT2 (AKT serine/threonine kinase 2): biochemical pActivity 7.89
- FECH (ferrochelatase): biochemical pActivity 5.57

Compound: GSK690693
